Gene group: Membrane associated collagens with interrupted triple helices (COL)
Species: Homo sapiens
Database: HGNC gene groups
Identifier: HGNC group 2250
Parent terms: subgroup of Transmembrane collagens (COL)

Members (3):
- COL23A1 (collagen type XXIII alpha 1 chain)
- COL13A1 (collagen type XIII alpha 1 chain)
- COL25A1 (collagen type XXV alpha 1 chain)
